Stewart Treves syndrome
Homo sapiens, Enrichr library Rare Diseases AutoRIF ARCHS4 Predictions

Set type: genes associated with a disease
Resource: https://amp.pharm.mssm.edu/geneshot/

Genes (200):
ABCD1, ADAM8, AMDHD2, ANAPC2, ANXA11, AP1B1, AP5B1, AP5Z1, APH1A, APOBR, ARAP1, ARHGAP27, ARHGAP4, ARHGAP45, ARHGEF2, ARPC1B, ARRB2, ATP13A1, ATP6AP1, AUP1, BCL3, CAPG, CAPN1, CAPN15, CD14,
CD68, CDC37, CEBPA, CFP, CLASRP, CLCN7, CLN6, CNPY3, CORO1B, CORO7, CREG1, CSK, CSNK1G2, CTDSP1, CTSD, CTSZ, CYBA, DCAF15, DDX54, DENND4B, DHX34, DHX37, DNM2, DOK3, DPP7,
EFHD2, EGLN2, EHBP1L1, ELF4, EMILIN2, EML3, FCGRT, FERMT3, FMNL1, FURIN, GAA, GAK, GMIP, GNA15, GNAI2, GNB2, GPX1, GRAMD1A, GRAMD4, GRB2, GRINA, GRK2, GRK6, GRN, HCK,
HDAC10, HGS, HK3, IKBKG, IMPDH1, INTS1, IRF5, KCNAB2, KLF16, LAPTM5, LGALS9, LILRB2, LILRB3, LRCH4, LRRC25, MACROH2A1, MAF1, MAN2B1, MAP3K11, MAPKAPK3, MBOAT7, MGAT1, MOGS, MYO1G, MYO9B,
NADK, NAPRT, NBEAL2, NCF4, NCKAP1L, NCLN, NDOR1, NELFB, NRROS, NUCB1, NUP210, OAZ1, OGFR, PARVG, PCNX3, PFKL, PHRF1, PIEZO1, PILRA, PIM3, PKN1, PLCB2, PLEKHO2, PNPLA6, POLD1,
PPP6R1, PRKCD, PRMT2IP, PSAP, PTBP1, PTPN6, RAB35, RAB5C, RALY, RAVER1, RELT, REXO1, RHOG, RIN3, RNH1, RPS6KA1, RPS6KA4, RXRA, SART1, SBNO2, SDF4, SELENOO, SF3A2, SH3BP1, SH3TC1,
SHKBP1, SIGLEC9, SIPA1, SLC15A3, SLC38A10, SLC66A2, SLC8B1, SMARCD2, SMG5, SPI1, STAT5A, STAT6, STRN4, STXBP2, SYMPK, TAGLN2, TALDO1, TBXAS1, TCIRG1, TGFB1, THEMIS2, TKT, TMEM250, TMEM259, TNFRSF1A,
TNFRSF1B, TNFSF13, TRABD, TRAPPC14, TRIM25, TRPM2, TSPO, TWF2, TYK2, TYMP, TYROBP, U2AF2, UNC13D, UNC93B1, UPF1, USF2, USP19, VASP, VSIR, WAS, WDR81, XAB2, ZNF710, ZNF787, ZYX
